GO0002028 regulation of sodium ion transport
Homo sapiens, miEAA, miRWalk GO mature

microRNAs (31):
- hsa-let-7a-5p
- hsa-let-7b-5p
- hsa-miR-103a-3p
- hsa-miR-150-5p
- hsa-miR-155-5p
- hsa-miR-16-5p
- hsa-mir-186
- hsa-miR-186-5p
- hsa-miR-18a-5p
- hsa-miR-193b-3p
- hsa-miR-196a-5p
- hsa-miR-197-3p
- hsa-miR-21-5p
- hsa-miR-23b-3p
- hsa-miR-24-3p
- hsa-miR-26a-5p
- hsa-miR-26b-5p
- hsa-miR-28-5p
- hsa-miR-30d-5p
- hsa-miR-32-5p
- hsa-miR-320a-3p
- hsa-miR-324-5p
- hsa-miR-335-5p
- hsa-miR-33a-5p
- hsa-miR-340-5p
- hsa-miR-484
- hsa-miR-633
- hsa-miR-744-5p
- hsa-miR-92a-3p
- hsa-miR-93-3p
- hsa-miR-99a-5p
